Disease: Paroxysmal familial ventricular fibrillation
Species: Homo sapiens
Database: DisGeNET, curated associations
UMLS: C0340493
Class: Disease or Syndrome

Associated genes (4):
- SCN5A (sodium voltage-gated channel alpha subunit 5): score 0.70; CTD, GENOMICS_ENGLAND; 0 papers
- DPP6 (dipeptidyl peptidase like 6): score 0.36; CTD; 0 papers
- KCNE5 (potassium voltage-gated channel subfamily E regulatory subunit 5): score 0.31; GENOMICS_ENGLAND; 0 papers
- KCNQ1 (potassium voltage-gated channel subfamily Q member 1): score 0.30; GENOMICS_ENGLAND; 1 papers
